Cell type: Platelet, Artery
Species: Mus musculus
Database: CellMarker 2.0
Cell Ontology: CL:0000233
Papers: How Single-Cell Technologies Have Provided New Insights Into Atherosclerosis. Arteriosclerosis, thrombosis, and vascular biology 2022 (PMID 35109673)
Tissue: Artery
Condition: normal

Marker genes (1):
- Pf4 (platelet factor 4): review (PMID 35109673)
